# PMC5873274-JOR-36-138-s003.docx-1-Top 50 Down Regulated Genes 2

Organism: Homo sapiens
Source: Enrichr library Rummagene signatures
Set type: gene sets mined from supplementary tables of open-access papers
Resource: https://rummagene.com/

Labelled down (44):
- ASPN (asporin)
- BACH2 (BACH transcriptional regulator 2)
- CALCR (calcitonin receptor)
- CAMP (cathelicidin antimicrobial peptide)
- CCDC33 (coiled-coil domain containing 33)
- CFB (complement factor B)
- CIDEA (cell death inducing DFFA like effector a)
- CKM (creatine kinase, M-type)
- CSRP3 (cysteine and glycine rich protein 3)
- DNTT (DNA nucleotidylexotransferase)
- FECH (ferrochelatase)
- HBE1 (hemoglobin subunit epsilon 1)
- HEMGN (hemogen)
- KLHL41 (kelch like family member 41)
- LMOD3 (leiomodin 3)
- LTF (lactotransferrin)
- LYZ (lysozyme)
- MGST1 (microsomal glutathione S-transferase 1)
- MINDY1 (MINDY lysine 48 deubiquitinase 1)
- MYBPC1 (myosin binding protein C1)
- MYH1 (myosin heavy chain 1)
- MYL1 (myosin light chain 1)
- MYL11 (myosin light chain 11)
- MYL2 (myosin light chain 2)
- MYOZ1 (myozenin 1)
- NISCH (nischarin)
- NKX6-3 (NK6 homeobox 3)
- PAX5 (paired box 5)
- PDIA2 (protein disulfide isomerase family A member 2)
- PDLIM3 (PDZ and LIM domain 3)
- PLAC8 (placenta associated 8)
- PLBD1 (phospholipase B domain containing 1)
- PLEKHG6 (pleckstrin homology and RhoGEF domain containing G6)
- PPP1CA (protein phosphatase 1 catalytic subunit alpha)
- S100A8 (S100 calcium binding protein A8)
- S100A9 (S100 calcium binding protein A9)
- SCN2A (sodium voltage-gated channel alpha subunit 2)
- SERPINB10 (serpin family B member 10)
- SFRP4 (secreted frizzled related protein 4)
- SLC12A6 (solute carrier family 12 member 6)
- SRGN (serglycin)
- TNNT1 (troponin T1, slow skeletal type)
- TRDN (triadin)
- TTN (titin)

Study: PMC5873274
